comma-shaped body morphogenesis
Bos taurus, Gene Ontology annotations

The process in which the comma-shaped body is generated and organized. The comma-shaped body is the precursor structure to the S-shaped body that contributes to the morphogenesis of the nephron.

Identifier: GO:0072049
Parent terms: is a anatomical structure morphogenesis; part of nephron morphogenesis
Aspect: biological process
Evidence codes: IEA electronic annotation

Genes annotated directly (1):
- HES1 (hes family bHLH transcription factor 1): involved in, IEA
